Increased theta frequency activity in EEG
Homo sapiens, Human Phenotype Ontology gene annotations

Increased frequency of theta wave activity in the electroencephalogram. Theta waves have a frequency of 3.5-7.5 Hertz, and are present in very small amounts in healthy waking adult EEGs. Theta activity is normal in small very amounts in the healthy waking adult EEG in a symmetrical distribution.

Identifier: HP:0031535
Parent terms: is a Interictal EEG abnormality

Genes with this phenotype in their diseases (11):
- CABP4 (calcium binding protein 4): Sleep-related hypermotor epilepsy (ORPHA:98784, occasional)
- CHRNA2 (cholinergic receptor nicotinic alpha 2 subunit): Sleep-related hypermotor epilepsy (ORPHA:98784, occasional)
- CHRNA4 (cholinergic receptor nicotinic alpha 4 subunit): Sleep-related hypermotor epilepsy (ORPHA:98784, occasional)
- CHRNB2 (cholinergic receptor nicotinic beta 2 subunit): Sleep-related hypermotor epilepsy (ORPHA:98784, occasional)
- CRH (corticotropin releasing hormone): Sleep-related hypermotor epilepsy (ORPHA:98784, occasional)
- DEPDC5 (DEP domain containing 5, GATOR1 subcomplex subunit): Sleep-related hypermotor epilepsy (ORPHA:98784, occasional)
- KCNQ2 (potassium voltage-gated channel subfamily Q member 2): Self-limited neonatal epilepsy (ORPHA:1949, very rare)
- KCNQ3 (potassium voltage-gated channel subfamily Q member 3): Self-limited neonatal epilepsy (ORPHA:1949, very rare)
- KCNT1 (potassium sodium-activated channel subfamily T member 1): Sleep-related hypermotor epilepsy (ORPHA:98784, occasional)
- RPL10 (ribosomal protein L10): X-linked intellectual disability-cerebellar hypoplasia-spondylo-epiphyseal dysplasia syndrome (ORPHA:459070, occasional)
- SETD1B (SET domain containing 1B, histone lysine methyltransferase): intellectual developmental disorder with seizures and language delay (OMIM:619000, 1/1)
